Organism: Xenopus tropicalis
Source: Alliance of Genome Resources disease annotations
Evidence codes: IEA electronic annotation

Associated genes (1):
- scn1a (sodium channel, voltage gated, type I alpha subunit): implicated via orthology, IEA based on SCN2A (Hsa)

Disease: benign familial infantile seizures 3
A benign familial infantile epilepsy that is characterized by afebrile partial complex or generalized tonic-clonic seizures occurring between 3 and 12 months of age with a good response to medication and no neurologic sequelae and that has material basis in mutations in the SCN2A gene on chromosome 2q24.
Identifier: DOID:0081116
Synonyms: benign familial infantile convulsions 3; benign familial neonatal convulsions 3; benign familial neonatal-infantile seizures; benign neonatal epilepsy, 3; BFIC3; BFIS3
Parent terms: is a autosomal dominant disease; is a benign familial infantile epilepsy
